GO term: microtubule plus-end directed mitotic chromosome migration
Species: Sus scrofa
Database: Gene Ontology annotations
Description: The cell cycle process in which chromosomes that are laterally attached to one or more mitotic spindle microtubules migrate towards the spindle equator via plus-end-directed movement along the microtubules. This process is part of mitotic metaphase plate congression.
Identifier: GO:0099606
Synonyms: plus-end directed chromosome gliding
Parent terms: is a microtubule-based movement; is a chromosome localization; is a establishment of localization in cell; is a establishment of organelle localization; is a mitotic cell cycle process; part of mitotic metaphase chromosome alignment
Aspect: biological process
Evidence codes: IEA electronic annotation

Genes annotated directly (1):
- CENPE (centromere protein E): involved in, IEA
